# positive regulation of reciprocal meiotic recombination (GO:0010845)

Organism: Homo sapiens
Source: miEAA, GO Annotations indirect mature

microRNAs (10):
- hsa-miR-124-3p
- hsa-miR-708-3p
- hsa-miR-4724-5p
- hsa-miR-4735-3p
- hsa-miR-7844-5p
- hsa-miR-561-3p
- hsa-miR-18a-5p
- hsa-miR-18b-5p
- hsa-miR-346
- hsa-miR-548at-5p
